Set: Endoplasmic Reticulum Membrane (GO:0005789)
Species: Homo sapiens
Database: Enrichr library GO Cellular Component 2026
Set type: genes annotated to a Gene Ontology cellular component
Resource: http://www.geneontology.org/

Genes (944):
AADAC, ABCA1, ABCB6, ABCB9, ABCD1, ABCD4, ABHD12, ABHD12B, ABHD4, ACER1, ACER3, ACSL1, ACSL3, ACSL4, ACSL5, ACSL6, ADGRG6, ADIG, ADPGK, AGMO, AGPAT1, AGPAT2, AGPAT3, AGPAT4, AGPAT5,
AHCYL1, ALDH3A2, ALG1, ALG10B, ALG11, ALG12, ALG13, ALG14, ALG2, ALG3, ALG5, ALG6, ALG8, ALG9, AMFR, ANKLE2, ANKS4B, ANXA7, APH1A, APH1B, APOB, APOL2, APOO, ARCN1, AREG,
ARL6IP1, ARV1, ASPH, ATF6, ATF6B, ATG101, ATG13, ATG14, ATG9A, ATG9B, ATL1, ATL2, ATL3, ATP13A1, ATP13A4, ATP2A1, ATP2A2, ATP2A3, ATP6AP2, ATXN3, AUP1, AWAT1, AWAT2, B3GALNT2, B3GAT1,
B3GLCT, BAX, BCAP31, BCL2, BFAR, BNIP1, BNIP3, BOK, BSCL2, BSG, CALR, CALR3, CALU, CAMK2A, CAMK2B, CAMK2D, CAMK2G, CAMLG, CANX, CASQ1, CASQ2, CAV1, CCDC22, CCDC47, CCDC93,
CD274, CD4, CD59, CD74, CDC42, CDC50B, CDH1, CDIPT, CDK1, CDK5RAP3, CDKAL1, CDS1, CDS2, CEPT1, CERS1, CERS2, CERS3, CERS4, CERS5, CERS6, CERT1, CFTR, CH25H, CHERP, CHPT1,
CHRNA7, CIDEB, CISD2, CLCC1, CLCN3, CLCN4, CLCN5, CLGN, CLN3, CLPTM1L, CLSTN3, CNIH1, CNIH2, CNIH3, CNIH4, COMMD1, COMMD10, COMMD2, COMMD3, COMMD4, COMMD5, COMMD6, COMMD7, COMMD8, COMMD9,
COPA, COPB1, COPB2, COPE, COPG1, COPG2, COPZ1, COPZ2, CPT1C, CREB3, CREB3L3, CTAGE1, CTAGE15, CTAGE4, CTAGE6, CTAGE8, CTAGE9, CTDNEP1, CYB561D1, CYB561D2, CYB5A, CYB5B, CYB5R1, CYB5R2, CYB5R3,
CYB5R4, CYB5R5, CYBA, CYBB, CYP17A1, CYP19A1, CYP1A1, CYP1A2, CYP1B1, CYP21A2, CYP26A1, CYP26B1, CYP26C1, CYP2A13, CYP2A6, CYP2B6, CYP2C18, CYP2C19, CYP2C8, CYP2C9, CYP2D6, CYP2E1, CYP2F1, CYP2J2, CYP2R1,
CYP2S1, CYP2U1, CYP2W1, CYP39A1, CYP3A4, CYP3A43, CYP3A5, CYP3A7, CYP46A1, CYP4A11, CYP4B1, CYP4F11, CYP4F12, CYP4F2, CYP4F22, CYP4F3, CYP4F8, CYP4V2, CYP4Z1, CYP51A1, CYP7A1, CYP7B1, CYP8B1, DAD1, DAG1,
DCSTAMP, DDOST, DDRGK1, DEGS1, DEGS2, DENND10, DERL1, DERL2, DERL3, DGAT1, DGAT2, DGAT2L6, DHCR24, DHCR7, DHDDS, DHRS3, DHRS4, DHRS7, DHRS7C, DHRS9, DHRSX, DIO2, DMPK, DNAJA1, DNAJB12,
DNAJB14, DNAJB2, DNAJB9, DNAJC16, DNAJC18, DNAJC25, DNM1L, DOLK, DOLPP1, DPAGT1, DPM1, DPM2, DPM3, DPY19L1, DPY19L3, DPY19L4, DTNBP1, EBP, EDEM1, EEF1A2, EIF2AK3, ELOVL1, ELOVL2, ELOVL3, ELOVL4,
ELOVL5, ELOVL6, ELOVL7, EMC1, EMC10, EMC2, EMC3, EMC4, EMC6, EMC7, EMC8, EMC9, EPHX1, ERGIC1, ERGIC3, ERLIN1, ERLIN2, ERN1, ERO1A, ERO1B, ERP44, ESYT1, ESYT2, ESYT3, EXT1,
EXTL1, EXTL2, EXTL3, FA2H, FAAH, FADS1, FADS2, FAIM2, FAXDC2, FDFT1, FICD, FITM1, FITM2, FKBP1A, FKBP1B, FKBP1C, FLVCR2, FMN1, FMN2, FMO1, FMO2, FMO3, FOLR1, FREY1, FTCD,
FZD6, FZD9, G6PC1, G6PC2, G6PC3, GALNT1, GALNT2, GBA2, GDPD1, GDPD3, GET1, GET3, GGCX, GHITM, GJA1, GJB1, GJC1, GNAI3, GORASP2, GOSR2, GPAA1, GPAT3, GPAT4, GPSM1, GPX8,
GRAMD1A, GRAMD1B, GRAMD1C, GRAMD2A, GRIA1, GRIN1, GRIN2A, GRIN2B, GRIN2C, GRIN2D, GRIN3A, GRINA, GRM6, GUCY2D, HACD1, HACD2, HACD3, HACD4, HACL2, HAS2, HDLBP, HERPUD1, HFE, HHAT, HLA-A,
HLA-B, HLA-C, HLA-DPA1, HLA-DPB1, HLA-DQA1, HLA-DQA2, HLA-DQB1, HLA-DQB2, HLA-DRA, HLA-DRB1, HLA-DRB3, HLA-DRB4, HLA-DRB5, HLA-E, HLA-F, HLA-G, HM13, HMGCR, HMOX1, HMOX2, HPD, HPN, HRAS, HSD11B1, HSD11B2,
HSD17B12, HSD17B2, HSD17B3, HSD17B7, HSD3B1, HSD3B2, HSD3B7, HSP90B1, HSPA5, HTRA2, ICMT, IER3IP1, IFI6, IKBIP, INSIG1, INSIG2, IRAG1, IRAG2, IRGM, ITPR1, ITPR2, ITPR3, IZUMO1, JAGN1, JPH1,
JPH2, JPH3, JPH4, KCNK12, KCNK16, KDELR1, KDELR2, KDELR3, KDSR, KLHL41, KRAS, KRTCAP2, KTN1, LBR, LCLAT1, LDAF1, LMAN1, LMAN1L, LMAN2, LMAN2L, LMBR1L, LMBRD1, LMF1, LMF2, LNPK,
LOC122513141, LPCAT1, LPCAT2, LPCAT3, LPCAT4, LPGAT1, LPIN1, LPIN2, LPIN3, LRAT, LRIT1, LRRC8E, LSS, LTC4S, MACO1, MAGT1, MAN1B1, MAP3K7, MARCHF1, MARCHF5, MARCHF6, MBLAC2, MBOAT1, MBOAT2, MBOAT4,
MBOAT7, MCFD2, MCTP1, MEST, MGLL, MGST1, MGST2, MGST3, MIA2, MIA3, MLANA, MLEC, MMGT1, MOGAT1, MOGAT2, MOGAT3, MOGS, MOSPD2, MOXD1, MPDU1, MR1, MRLN, MSMO1, MTDH, MYMX,
MYORG, MYRF, MYRFL, NAT8, NCEH1, NCLN, NCSTN, NDRG4, NECAB3, NEU4, NFE2L1, NOMO1, NOMO2, NOMO3, NOS1AP, NOTCH1, NOTCH2, NOTCH3, NOTCH4, NOX4, NOX5, NRAS, NSDHL, NUS1, OCA2,
ORMDL1, OS9, OSBP, OSBPL6, OST4, OSTC, OTULINL, PAFAH2, PANX3, PCYT1A, PCYT1B, PCYT2, PDGFRA, PDIA5, PDIA6, PDZD8, PEDS1, PEMT, PEX16, PGAP1, PGAP2, PI4K2B, PIGA, PIGB, PIGC,
PIGF, PIGG, PIGH, PIGK, PIGL, PIGM, PIGN, PIGO, PIGP, PIGQ, PIGS, PIGT, PIGU, PIGV, PIGW, PIGX, PIGY, PIGZ, PITPNB, PKD2, PLA2G2A, PLA2G4A, PLA2G4C, PLAUR, PLCD4,
PLD1, PLD2, PLD3, PLD4, PLN, PLOD1, PLOD2, PLOD3, PLP2, PLPP6, PMEL, PNPLA2, PNPLA3, PNPLA6, PNPLA8, POFUT2, POFUT3, POFUT4, POMGNT2, POMK, POMT1, POMT2, PON1, PON3, POR,
PORCN, PPM1L, PPP1R15A, PREB, PROS1, PSEN1, PSEN2, PSENEN, PTDSS1, PTDSS2, PTGDS, PTGES, PTGIS, PTGS1, PTGS2, PTPN1, PYURF, RAB10, RAB18, RAB1B, RAB3GAP1, RAB3GAP2, RAB43, RAB5IF, RAB6A,
RAC1, RAC2, RAC3, RB1CC1, RCE1, RDH10, RDH11, RDH14, RDH16, RDH5, REEP1, REEP2, REEP3, REEP4, RETREG1, RETSAT, RFT1, RHBDD1, RHBDD2, RHBDF1, RHBDF2, RHOA, RHOC, RHOG, RNF103,
RNF121, RNF133, RNF139, RNF144A, RNF170, RNF175, RNF180, RNF183, RNF185, RNF186, RNF26, RNF5, RPE65, RPN1, RPN2, RPS27A, RRBP1, RSAD2, RTN1, RTN2, RTN3, RTN4, RYR1, RYR2, RYR3,
SACM1L, SAMD8, SAR1B, SARAF, SBF1, SC5D, SCAP, SCARB2, SCD, SCD5, SDR16C5, SEC11A, SEC11C, SEC13, SEC16A, SEC16B, SEC22A, SEC22B, SEC23A, SEC24A, SEC24B, SEC24C, SEC24D, SEC31A, SEC61A1,
SEC61B, SEC62, SEL1L, SEL1L2, SELENOI, SELENOK, SELENON, SELENOS, SELENOT, SERINC1, SERP1, SFTPA1, SFTPA2, SFTPB, SFTPC, SFTPD, SGCA, SGCB, SGCD, SGCE, SGCG, SGCZ, SGMS1, SGMS2, SGPL1,
SGPP1, SGPP2, SHH, SIK2, SLC16A11, SLC17A3, SLC18A1, SLC26A9, SLC27A1, SLC27A2, SLC27A3, SLC27A4, SLC27A5, SLC27A6, SLC30A5, SLC30A7, SLC33A1, SLC35B1, SLC35B2, SLC35B3, SLC35B4, SLC35D1, SLC35G1, SLC36A2, SLC37A1,
SLC37A2, SLC37A3, SLC37A4, SLC39A13, SLC39A7, SLC51A, SLC71A2, SLC8A3, SLC9A6, SLN, SMIM30, SMIM48, SMPD4, SOAT1, SOAT2, SPCS1, SPCS2, SPCS3, SPINK5, SPPL2A, SPPL2B, SPPL2C, SPPL3, SPTLC1, SPTLC2,
SPTLC3, SPTSSA, SPTSSB, SQLE, SRD5A1, SRD5A2, SRD5A3, SREBF1, SREBF2, SRI, SRPRA, SRPRB, SRXN1, SSR1, SSR2, SSR3, SSR4, STARD3, STARD3NL, STEEP1, STIM1, STIMATE, STING1, STRIT1, STS,
STT3A, STT3B, STX17, STX18, STX5, SURF4, SVIP, SYVN1, TAB1, TAP1, TAP2, TAPBP, TAPT1, TBC1D20, TBL2, TBXAS1, TECR, TEX261, TEX264, TGFA, THADA, TLR3, TLR7, TLR8, TLR9,
TM4SF20, TM6SF2, TM7SF2, TMBIM1, TMBIM4, TMBIM6, TMCO1, TMED10, TMED2, TMED3, TMED7, TMED9, TMEM109, TMEM116, TMEM129, TMEM147, TMEM14A, TMEM151A, TMEM151B, TMEM170A, TMEM174, TMEM178A, TMEM208, TMEM213, TMEM238L,
TMEM258, TMEM260, TMEM33, TMEM38A, TMEM38B, TMEM39A, TMEM39B, TMEM41B, TMEM67, TMEM68, TMEM86A, TMEM86B, TMEM94, TMPRSS3, TMTC2, TMX1, TMX2, TMX3, TOR1A, TPTE2, TRAF3IP3, TRAM1, TRAM1L1, TRAM2, TRDN,
TREX1, TRIM13, TTYH1, TUSC3, TYRO3, UBA1, UBA5, UBA52, UBB, UBC, UBE2J1, UBE2J2, UBIAD1, UBQLN4, UBXN8, UFL1, UGT1A1, UGT1A10, UGT1A3, UGT1A4, UGT1A6, UGT1A7, UGT1A8, UGT1A9, UGT2B15,
UGT2B17, UGT2B7, UGT8, ULK1, UNC93B1, USE1, USP17L2, USP19, UXS1, VAMP7, VAPA, VAPB, VCP, VKORC1, VKORC1L1, VMA21, VMP1, VPS13A, VPS13C, VPS26C, VPS29, VPS35L, VRK2, VTI1A, VTI1B,
WASL, WDR81, WDR83OS, WFS1, WLS, XBP1, XK, XXYLT1, YIF1A, YIF1B, ZC3H12A, ZDHHC1, ZDHHC2, ZDHHC20, ZDHHC9, ZFYVE1, ZFYVE27, ZMPSTE24, ZNRF4
